GO term: 3'-5'-RNA exonuclease activity
Species: Bos taurus
Database: Gene Ontology annotations
Description: Catalysis of the sequential cleavage of mononucleotides from a free 3' terminus of an RNA molecule.
Identifier: GO:0000175
Synonyms: 3'-5' exoribonuclease activity; 3'-5'-exoribonuclease activity
Parent terms: is a 3'-5' exonuclease activity; is a RNA exonuclease activity, producing 5'-phosphomonoesters
Child terms with annotated genes: poly(A)-specific ribonuclease activity (13); exoribonuclease II activity (3); poly(U)-specific exoribonuclease activity, producing 3' uridine cyclic phosphate ends (1)
Aspect: molecular function
Evidence codes: IBA biological aspect of ancestor; IEA electronic annotation; ISS sequence or structural similarity

Genes annotated directly (8):
- DIS3L (DIS3 like exosome 3'-5' exoribonuclease): enables, ISS; IBA; IEA
- PNLDC1 (PARN like ribonuclease domain containing exonuclease 1): enables, IBA
- SUPV3L1 (Suv3 like RNA helicase): contributes to, IEA
- USB1 (U6 snRNA biogenesis phosphodiesterase 1): enables, ISS; IEA
- CNOT7 (CCR4-NOT transcription complex subunit 7): enables, ISS; IEA
- TOE1 (target of EGR1, exonuclease): enables, IBA; IEA
- DIS3 (DIS3 homolog, exosome endoribonuclease and 3'-5' exoribonuclease): enables, IBA; IEA
- PARN (poly(A)-specific ribonuclease): enables, IBA

Genes annotated directly: enables, IEA (11):
POLRMT EXOSC10 LOC785868 MYG1 PDE12 PNPT1 ISG20 ISG20L2 PAN2 ERI1 EXD2

Genes annotated directly: enables, IEA; IBA (4):
- ERI2 (ERI1 exoribonuclease family member 2)
- ERI3 (ERI1 exoribonuclease family member 3)
- DIS3L2 (DIS3 like 3'-5' exoribonuclease 2)
- REXO2 (RNA exonuclease 2)

Further genes annotated to more specific terms (7):
CNOT1, CNOT2, CNOT6, CNOT6L, CNOT8, NOCT, PAN3
